phosphatidylinositol N-acetylglucosaminyltransferase activity
Canis lupus familiaris, Gene Ontology annotations

Catalysis of the reaction: UDP-N-acetyl-D-glucosamine + phosphatidylinositol = UDP + N-acetyl-D-glucosaminylphosphatidylinositol.

Identifier: GO:0017176
Parent terms: is a acetylglucosaminyltransferase activity
Aspect: molecular function
Evidence codes: IEA electronic annotation

Genes annotated directly (2):
- PIGP (phosphatidylinositol glycan anchor biosynthesis class P): enables, IEA
- PIGQ (phosphatidylinositol glycan anchor biosynthesis class Q): contributes to, IEA
